Organism: Macaca mulatta
Source: Gene Ontology annotations
Aspect: biological process
Evidence codes: IEA electronic annotation

Genes annotated directly: involved in, IEA (5):
ADAMTS19 BMPR1A BMPR2 HEY2 TGFBR2

Further genes annotated to more specific terms (1):
- ZFPM1 (zinc finger protein, FOG family member 1)

GO term: tricuspid valve morphogenesis
The process in which the structure of the tricuspid valve is generated and organized.
Identifier: GO:0003186
Parent terms: is a atrioventricular valve morphogenesis; part of tricuspid valve development
Child terms with annotated genes: tricuspid valve formation (1)
